Organism: Homo sapiens
Source: Enrichr library DisGeNET
Set type: genes associated with a disease
Resource: https://www.disgenet.org

Genes (40):
- PTEN (phosphatase and tensin homolog)
- FANCM (FA complementation group M)
- RFWD3 (ring finger and WD repeat domain 3)
- RAD51C (RAD51 paralog C)
- FANCE (FA complementation group E)
- XRCC2 (X-ray repair cross complementing 2)
- CD28 (CD28 molecule)
- RAD51 (RAD51 recombinase)
- KRAS (KRas proto-oncogene, GTPase)
- FERMT1 (FERM domain containing kindlin 1)
- BRIP1 (BRCA1 interacting DNA helicase 1)
- UBE2T (ubiquitin conjugating enzyme E2 T)
- FANCD2 (FA complementation group D2)
- PALB2 (partner and localizer of BRCA2)
- FANCA (FA complementation group A)
- BRCA2 (BRCA2 DNA repair associated)
- IKBKG (inhibitor of nuclear factor kappa B kinase regulatory subunit gamma)
- SPINK5 (serine peptidase inhibitor Kazal type 5)
- MAPRE2 (microtubule associated protein RP/EB family member 2)
- SLX4 (SLX4 structure-specific endonuclease subunit)
- FANCC (FA complementation group C)
- LBR (lamin B receptor)
- NRAS (NRAS proto-oncogene, GTPase)
- FANCF (FA complementation group F)
- FANCI (FA complementation group I)
- FANCG (FA complementation group G)
- MAD2L2 (mitotic arrest deficient 2 like 2)
- FANCL (FA complementation group L)
- AKT1 (AKT serine/threonine kinase 1)
- HRAS (HRas proto-oncogene, GTPase)
- HGD (homogentisate 1,2-dioxygenase)
- ERCC4 (ERCC excision repair 4, endonuclease catalytic subunit)
- TUBB (tubulin beta class I)
- COL3A1 (collagen type III alpha 1 chain)
- CTLA4 (cytotoxic T-lymphocyte associated protein 4)
- FANCB (FA complementation group B)
- CARD14 (caspase recruitment domain family member 14)
- DNASE1L3 (deoxyribonuclease 1L3)
- GJB6 (gap junction protein beta 6)
- TNFRSF1B (TNF receptor superfamily member 1B)

Gene set: Irregular hyperpigmentation
